biliary cirrhosis
Mus musculus, Mouse Genome Informatics, Mammalian Phenotype annotations of single-gene genotypes

liver damage to parenchymal cells due to obstruction of bile flow in the bile ducts

Identifier: MP:0003256
Parent terms: is a abnormal bile duct physiology

Genes whose perturbation gives this phenotype (1):
- Abcb4 (ATP-binding cassette, sub-family B member 4): Abcb4<tm1Bor>/Abcb4<tm1Bor> PMID:7977654
